Organism: Mus musculus (genes given as human orthologs)
Source: Harmonizome dataset MPO Gene-Phenotype Associations
Set type: phenotype
Association: gene-phenotype associations from phenotyping studies of knockout mice
Measurement: association by various assays depending on phenotype

Genes (558):
GNRHR, TYR, PRL, SAFB, HOXA13, TDRD7, HSD17B4, TASP1, VPS54, MYBL1, TKT, SHH, FAM20C, PTTG1, PSAP, FSHR, SIRT1, PUM2, CLCN2, VDR, CA2, STAR, HSF2, EIF4G3, PTP4A2,
PRLR, IDO1, TRPV6, NOS1, LOC101929327, SNORD50B, TSN, MDC1, APC, PLCB1, NR1H2, WDR77, CPEB1, RARG, SERPINC1, TDRD9, EDA, SPATA22, HSPA4, SLC19A2, PMS2, TDRD6, ALMS1, GTF2A1, ACOX1,
PAFAH1B2, GTF2I, LHX3, ESR1, AFF4, PUM1, SIX5, OTX2, ADGRG2, TDRD5, NXF2, ARID5B, TNF, AMH, PSMC3IP, NHLH2, FMR1, FADS2, MSH4, NPEPPS, PANK2, EPHB6, GSTK1, CRISP1, RAD21L1,
WHRN, NRTN, DNAJA1, EFNB2, SCARA5, STAT5A, CAMK4, DDX4, PAX8, RBP1, CYP26B1, VRK1, ZFP42, BSCL2, FOS, EGR1, DAZ2, ROR2, FANCG, SULT1E1, FKBP4, SOHLH1, TBC1D20, PIWIL1, MCM9,
NOTCH3, UBR2, NOG, USP1, OTC, CADM1, APEX1, GOLGA3, BMP8B, FOXP3, CHTF18, RAD51C, EHD4, LRP2, BMP8A, JUND, OCLN, AR, TPST2, SYCE2, FYN, MLH1, PRDM9, WDR48, TP53,
EGR4, SPINK2, SLC22A5, GJA1, AKT1, JAM3, PDPK1, PCYT1B, APAF1, RABL2A, FHL5, PLEKHA1, MEIOB, FNDC3A, FANCC, DEDD, ZPBP, KCNJ6, NR0B1, IP6K1, SIAH1, SMAD1, B4GALT1, LIMK2, FUS,
HTR1B, ZNF384, SGPL1, GNPAT, ATP2A2, HMGB2, KATNB1, DPY19L2, MEI4, XPA, CDKN1B, BRCA2, NPHP1, GALNT3, CKS2, BRCA1, SLC4A2, ABCA1, PLA2G3, STX2, ELMO1, FKBP6, LZTS2, TIAL1, BAD,
NPPC, PORCN, RNF17, TIMP1, DYNLT2, FGF10, CUL4A, ZNF274, DAZAP1, BDKRB2, ENO4, CIP2A, BMP4, CDKN2D, SERPINE2, NEK1, CREB3L4, TDRD1, SP4, LACTB2, ZGLP1, UTP14C, WWOX, P2RX1, FOXI1,
BCL2L2, PRDX4, ZC3HC1, ROS1, NCOA1, CGA, NCOA2, GTSF1, CFTR, MLH3, WNT5A, BGLAP, BRD4, PAFAH1B1, ACP3, PEG3, SNAI2, AMHR2, WNT9B, EWSR1, SERPINF1, MEN1, ASPM, RXFP2, NOS2,
INSL3, ATM, ESR2, MYO6, GNPTAB, TINF2, SNORD50A, FANCL, SRD5A2, EFEMP1, DNMT3L, FOXC1, PLAU, SLC19A1, SLC9A3, M1AP, SNRPE, ZNF148, PATZ1, PLAG1, HORMAD2, E2F6, PIN1, PAPOLB, PIP,
CYP19A1, PLD6, MEI1, MFGE8, MAP7, LHX1, CLPP, TK1, EBF2, MAP2, HPRT1, PDCD4, EHD1, PTH2, TRAF6, NPC1, CDKN2C, LHB, NANOS3, DMC1, GDF7, WT1, GHR, MOV10L1, CDKN2A,
DLG1, PPM1D, UBB, PIWIL2, BOLL, JMJD1C, STC2, GAMT, SLC26A4, DACT1, PRDM1, SYCP3, CCND2, VIPR2, SOX2, LAMA2, TERC, PTCH1, SYCP1, PLK4, LMNA, ELOVL2, DMTF1, PSIP1, ATN1,
ASB1, SLC14A2, SEPTIN12, CTSV, PFDN5, MECP2, EIF2S2, LRAT, ING2, PDGFA, NDC1, DKKL1, CHST8, NKD1, SCMH1, MORC1, SLC12A2, B4GALNT1, AMPH, BMP5, HMGA2, SUN1, KITLG, PHF13, RAD23B,
MAB21L1, CXCR2, ARL4A, KL, HIP1, SPAG16, STRBP, ALKBH1, SYCE3, LHCGR, SMPD3, NKX3-1, GADD45G, BCO2, HSP90AA1, CPAP, HDAC2, CTCFL, CDK16, USP2, SPO11, HEXB, TAS1R1, RNF168, ALKBH5,
DMRTC2, ZBTB16, TGFB2, TDRKH, ATR, HFM1, TBXT, YBX3, GAL3ST1, MAEL, RBP4, KMT2E, SH2D3C, SLC14A1, CLDN11, ACVR2A, NR2C2, SYCP2, OCA2, VGF, ACSBG1, BUB1, ERCC2, PIWIL4, LIPE,
EPHA4, PARL, VIP, MAP3K4, DMRT1, TRIP13, REC8, LMTK2, MGAT2, LEPR, DRD2, SMC1B, SH2B1, INHA, NR5A1, AQP8, FANCD2, SPTBN1, EXO1, RANBP9, HEXA, AGTPBP1, GATA4, KIF18A, PAIP2,
EMX2, KLHL10, MSMB, EAF2, PPP1CC, ATAT1, ADIPOR2, PEPD, PLTP, RLN1, RARA, PEX7, HSPA2, ARHGDIA, SOX8, YBX2, CNOT7, AQP1, FANCM, CIB1, SFRP1, ARX, CSF1, SERPINA5, RXRB,
AGO4, SKP2, RHCG, HMOX1, DND1, KATNAL1, CCDC169-SOHLH2, LAMC1, MNS1, PROKR2, BCS1L, FGFR2, BCL2L1, SPMAP2, SCG5, GAL, CD59, CCNE2, DNAJC5, CDKN1C, GBA2, ATXN2, ADRA1B, TMPRSS11A, RAD18,
LGR4, RET, TP63, CDK2, MCPH1, CNBD2, LBR, NKX2-1, TERT, KDM4D, MAN2A2, CREM, MCM8, FGF9, LRP6, ADRM1, POLG, GATM, FEM1B, BAX, TCF21, HELQ, EPB41L2, SGO2, NANOS2,
NECTIN2, NCKAP1L, FANCA, RNF8, GPRC6A, TEX15, LEP, SYCE1, NR5A2, CDKN1A, DDX25, HMGA1, SLX4, CBX3, INSL6, STUB1, NR0B2, TBPL1, MAD2L2, KISS1R, ATF4, INHBA, ETV5, CDK4, SBF1,
MARK2, CCNB1IP1, SOX3, UBE2B, INS, E2F1, ASZ1, FSHB, TAF4B, PTEN, OVOL1, KISS1, PICK1, NUP210L, MSH5, FXR1, RXFP1, AHR, HORMAD1, TMF1, AGPS, MXI1, KIT, PAX2, HOXB13,
PCSK1, SLC25A31, OSR1, TEX14, TBC1D4, HOXD13, AKAP12, LHX9, GGT1, UBE3A, UACA, CYP11A1, LASP1, GNRH1, INPP5B, AKAP9, HOXA10, DHH, KDM3A, HOXA11, TSC22D3, PLEKHA5, PTDSS2, SCRIB, BMAL1,
MANBA, DHCR24, CCNA1, CENPB, TAF7L, PER2, H2AX, OTX1

Gene list: abnormal male reproductive system morphology
any structural anomaly of the organs associated with producing offspring in the gender that produces spermatozoa (Mammalian Phenotype Ontology, MP_0001145)
Link: http://www.informatics.jax.org/searches/Phat.cgi?id=MP:0001145
